# negative regulation by host of viral transcription (GO:0043922)

Organism: Homo sapiens
Source: miEAA, GO Annotations indirect mature

microRNAs (449):
hsa-miR-648 hsa-miR-3688-3p hsa-miR-520a-3p hsa-miR-6807-5p hsa-miR-637 hsa-miR-539-5p hsa-miR-3143 hsa-miR-421 hsa-miR-4778-3p hsa-miR-6512-3p hsa-miR-676-5p hsa-miR-548c-3p hsa-miR-186-5p hsa-miR-4445-5p hsa-miR-367-3p hsa-miR-1270 hsa-miR-24-3p hsa-miR-4452 hsa-miR-4282 hsa-miR-4716-3p hsa-miR-378b hsa-miR-7853-5p hsa-miR-6870-5p hsa-miR-378a-3p hsa-miR-93-5p
hsa-miR-15a-5p hsa-miR-29a-3p hsa-miR-326 hsa-miR-3135b hsa-miR-3919 hsa-miR-6769a-3p hsa-miR-30c-2-3p hsa-miR-378e hsa-miR-892c-3p hsa-miR-520b-3p hsa-miR-23b-3p hsa-miR-548ah-5p hsa-miR-4738-3p hsa-miR-4742-5p hsa-miR-125b-5p hsa-miR-548ap-3p hsa-miR-6808-5p hsa-miR-17-5p hsa-miR-4768-3p hsa-miR-302b-3p hsa-miR-6081 hsa-miR-4668-5p hsa-miR-4252 hsa-miR-5681b hsa-miR-142-3p
hsa-miR-512-3p hsa-miR-508-5p hsa-let-7g-3p hsa-miR-939-3p hsa-miR-548ah-3p hsa-miR-6842-5p hsa-miR-661 hsa-miR-6794-5p hsa-miR-7109-5p hsa-miR-8054 hsa-miR-4472 hsa-miR-4516 hsa-miR-615-3p hsa-miR-19b-2-5p hsa-miR-548aa hsa-miR-195-5p hsa-miR-335-5p hsa-miR-7111-3p hsa-miR-200b-3p hsa-miR-7111-5p hsa-miR-3929 hsa-miR-6778-5p hsa-miR-29c-3p hsa-miR-543 hsa-miR-670-3p
hsa-miR-15b-5p hsa-miR-7160-5p hsa-miR-149-5p hsa-miR-4478 hsa-miR-3978 hsa-miR-196a-5p hsa-miR-7151-3p hsa-miR-4756-5p hsa-miR-4638-3p hsa-miR-200a-5p hsa-miR-4783-5p hsa-miR-7977 hsa-miR-4693-5p hsa-miR-6756-5p hsa-miR-4723-5p hsa-miR-4684-5p hsa-miR-583 hsa-miR-20a-5p hsa-miR-30e-3p hsa-miR-548g-3p hsa-miR-183-3p hsa-miR-372-3p hsa-miR-342-3p hsa-miR-4311 hsa-miR-4728-5p
hsa-miR-30c-1-3p hsa-miR-124-3p hsa-miR-4683 hsa-miR-330-5p hsa-miR-6848-5p hsa-miR-4319 hsa-miR-6780a-3p hsa-miR-449a hsa-miR-125a-5p hsa-miR-519b-3p hsa-miR-1302 hsa-miR-216b-5p hsa-miR-650 hsa-miR-766-3p hsa-let-7d-5p hsa-let-7a-2-3p hsa-miR-6731-5p hsa-miR-19a-5p hsa-miR-6504-3p hsa-miR-33a-5p hsa-miR-5698 hsa-miR-520c-3p hsa-miR-30d-3p hsa-miR-4480 hsa-miR-4257
hsa-miR-1245b-3p hsa-miR-6506-5p hsa-miR-4793-3p hsa-miR-186-3p hsa-miR-149-3p hsa-miR-3675-3p hsa-miR-892c-5p hsa-miR-3529-3p hsa-miR-520h hsa-miR-33b-5p hsa-miR-548l hsa-miR-4505 hsa-miR-4727-3p hsa-let-7i-5p hsa-miR-4422 hsa-miR-4675 hsa-miR-3617-5p hsa-miR-181d-5p hsa-miR-1244 hsa-miR-3123 hsa-miR-6760-5p hsa-miR-6847-5p hsa-miR-6849-3p hsa-miR-26b-5p hsa-miR-4690-3p
hsa-miR-29b-3p hsa-miR-6746-5p hsa-miR-34a-5p hsa-miR-185-3p hsa-miR-4719 hsa-miR-8052 hsa-miR-518c-5p hsa-miR-6771-3p hsa-miR-4328 hsa-miR-3613-3p hsa-miR-4262 hsa-miR-6881-3p hsa-miR-4649-3p hsa-miR-4659b-5p hsa-miR-302c-3p hsa-miR-92b-3p hsa-miR-146a-5p hsa-miR-1972 hsa-miR-1321 hsa-miR-629-3p hsa-miR-6884-5p hsa-miR-6824-3p hsa-miR-548o-3p hsa-miR-1252-3p hsa-miR-5787
hsa-miR-4438 hsa-miR-762 hsa-miR-4430 hsa-miR-6764-3p hsa-miR-5192 hsa-miR-665 hsa-miR-410-3p hsa-miR-4796-3p hsa-miR-519d-3p hsa-miR-4782-3p hsa-miR-6720-5p hsa-miR-154-5p hsa-miR-92a-2-5p hsa-miR-101-3p hsa-miR-138-2-3p hsa-miR-6805-5p hsa-miR-5003-3p hsa-miR-214-3p hsa-miR-1297 hsa-miR-485-5p hsa-miR-3662 hsa-miR-378g hsa-miR-365b-5p hsa-miR-194-5p hsa-miR-1301-3p
hsa-miR-590-3p hsa-miR-582-5p hsa-miR-378h hsa-miR-144-3p hsa-miR-509-3-5p hsa-miR-3609 hsa-miR-494-3p hsa-miR-4722-5p hsa-miR-548av-3p hsa-miR-4500 hsa-miR-2052 hsa-miR-105-5p hsa-miR-6887-5p hsa-miR-1229-3p hsa-miR-1238-3p hsa-miR-6853-5p hsa-miR-8084 hsa-miR-633 hsa-miR-181c-5p hsa-miR-7156-3p hsa-miR-519a-3p hsa-miR-505-3p hsa-miR-106a-5p hsa-miR-222-5p hsa-miR-548as-3p
hsa-miR-506-5p hsa-miR-4293 hsa-miR-219b-3p hsa-miR-4261 hsa-miR-7703 hsa-miR-4752 hsa-miR-7849-3p hsa-miR-4324 hsa-miR-32-5p hsa-miR-190a-3p hsa-miR-1587 hsa-miR-4450 hsa-miR-30a-3p hsa-let-7g-5p hsa-miR-4434 hsa-let-7b-5p hsa-miR-335-3p hsa-miR-548av-5p hsa-miR-4458 hsa-miR-2467-3p hsa-miR-6511a-5p hsa-miR-620 hsa-miR-5694 hsa-miR-4433a-3p hsa-miR-4428
hsa-miR-520d-3p hsa-miR-6883-5p hsa-miR-519c-3p hsa-miR-27b-3p hsa-miR-5590-3p hsa-miR-363-3p hsa-miR-142-5p hsa-miR-192-5p hsa-miR-155-5p hsa-miR-509-5p hsa-miR-4742-3p hsa-miR-452-5p hsa-miR-4443 hsa-miR-4278 hsa-miR-21-5p hsa-miR-4741 hsa-miR-4651 hsa-miR-3191-5p hsa-miR-33b-3p hsa-miR-3199 hsa-miR-4323 hsa-miR-6083 hsa-miR-4775 hsa-let-7f-5p hsa-miR-760
hsa-miR-377-5p hsa-miR-4724-5p hsa-miR-5089-5p hsa-miR-7847-3p hsa-miR-4492 hsa-let-7c-3p hsa-miR-196b-5p hsa-miR-619-5p hsa-miR-378f hsa-miR-30a-5p hsa-miR-600 hsa-miR-98-5p hsa-miR-3679-3p hsa-miR-490-3p hsa-miR-7846-3p hsa-miR-145-5p hsa-miR-524-5p hsa-miR-7152-5p hsa-miR-5703 hsa-miR-570-3p hsa-miR-7153-3p hsa-miR-1910-3p hsa-miR-6502-3p hsa-miR-26a-5p hsa-miR-370-3p
hsa-miR-1228-3p hsa-miR-345-3p hsa-miR-6829-5p hsa-miR-562 hsa-miR-302f hsa-miR-877-3p hsa-miR-6771-5p hsa-miR-223-3p hsa-miR-520f-3p hsa-miR-107 hsa-miR-6795-5p hsa-miR-8085 hsa-miR-6732-5p hsa-miR-4726-5p hsa-miR-3612 hsa-miR-627-3p hsa-miR-16-5p hsa-miR-302a-3p hsa-miR-548n hsa-miR-4656 hsa-miR-671-5p hsa-miR-3691-3p hsa-miR-17-3p hsa-miR-4693-3p hsa-miR-548t-3p
hsa-miR-362-3p hsa-miR-10a-3p hsa-miR-4676-3p hsa-miR-6086 hsa-miR-7844-5p hsa-miR-1827 hsa-miR-5047 hsa-miR-92a-3p hsa-miR-4447 hsa-miR-6508-3p hsa-miR-1237-5p hsa-miR-4284 hsa-miR-181b-5p hsa-miR-1304-5p hsa-miR-520e-3p hsa-miR-6835-3p hsa-miR-19b-1-5p hsa-miR-4804-3p hsa-let-7a-5p hsa-miR-655-3p hsa-miR-1470 hsa-miR-4698 hsa-miR-641 hsa-miR-6752-5p hsa-miR-520d-5p
hsa-miR-526b-3p hsa-miR-185-5p hsa-miR-874-3p hsa-miR-646 hsa-miR-2681-5p hsa-miR-6846-5p hsa-let-7e-5p hsa-miR-181a-5p hsa-miR-3178 hsa-miR-4731-5p hsa-miR-591 hsa-miR-8485 hsa-miR-329-3p hsa-miR-4732-3p hsa-miR-4498 hsa-miR-4802-3p hsa-miR-4251 hsa-miR-6885-5p hsa-miR-520g-3p hsa-miR-5685 hsa-miR-373-3p hsa-let-7c-5p hsa-miR-3652 hsa-miR-548am-3p hsa-miR-3943
hsa-miR-508-3p hsa-miR-4690-5p hsa-miR-1276 hsa-miR-3620-5p hsa-miR-302e hsa-miR-670-5p hsa-miR-491-5p hsa-miR-378i hsa-miR-106b-5p hsa-miR-378d hsa-miR-548k hsa-miR-5589-5p hsa-miR-4720-3p hsa-miR-608 hsa-miR-202-3p hsa-miR-4762-5p hsa-miR-27a-3p hsa-miR-6832-3p hsa-miR-6893-5p hsa-miR-490-5p hsa-miR-365a-5p hsa-miR-6134 hsa-miR-1233-5p hsa-miR-4659a-5p hsa-miR-6878-5p
hsa-miR-1247-3p hsa-miR-6788-5p hsa-miR-25-3p hsa-miR-513a-5p hsa-miR-493-5p hsa-miR-16-1-3p hsa-miR-4735-5p hsa-miR-20b-5p hsa-miR-6833-5p hsa-miR-204-5p hsa-miR-4697-5p hsa-miR-5001-5p hsa-miR-495-3p hsa-miR-93-3p hsa-miR-219a-5p hsa-miR-1260b hsa-miR-9-5p hsa-miR-4488 hsa-miR-449b-5p hsa-miR-200b-5p hsa-miR-6857-5p hsa-miR-7110-5p hsa-miR-302a-5p hsa-miR-6869-5p hsa-miR-6785-5p
hsa-miR-4298 hsa-miR-4755-3p hsa-miR-422a hsa-miR-429 hsa-miR-4531 hsa-miR-6830-3p hsa-miR-4640-5p hsa-miR-9-3p hsa-miR-200c-3p hsa-miR-940 hsa-miR-328-5p hsa-miR-374c-5p hsa-miR-4660 hsa-miR-7159-5p hsa-miR-1296-3p hsa-miR-4739 hsa-miR-6766-3p hsa-miR-6766-5p hsa-miR-4418 hsa-miR-139-5p hsa-miR-378c hsa-miR-548ar-3p hsa-miR-203a-3p hsa-miR-302d-3p
